Organism: Homo sapiens
Source: DGIdb

Targets (6):
- MITF (melanocyte inducing transcription factor): DTC
- GDA (guanine deaminase): NCI
- ACHE (acetylcholinesterase (Yt blood group)): NCI
- HIF1A (hypoxia inducible factor 1 subunit alpha): DTC
- APOBEC3F (apolipoprotein B mRNA editing enzyme catalytic subunit 3F): DTC
- HBB (hemoglobin subunit beta): DTC

Compound: 8-AZAGUANINE
